chaperonin-containing T-complex
Homo sapiens, Gene Ontology annotations

A multisubunit ring-shaped complex that mediates protein folding in the cytosol without a cofactor.

Identifier: GO:0005832
Synonyms: CCT particle; TriC
Parent terms: is a protein folding chaperone complex; part of cytosol
Aspect: cellular component
Evidence codes: IBA biological aspect of ancestor; IDA direct assay; IEA electronic annotation; IPI physical interaction; TAS traceable author statement

Genes annotated directly (11):
- CCT3 (chaperonin containing TCP1 subunit 3): part of, IPI PMID:22133715; IDA PMID:23011926; TAS PMID:25467444; IDA PMID:30955883; 2 more
- CCT8L1P (chaperonin containing TCP1 subunit 8 like 1, pseudogene): part of, IBA
- CCT7 (chaperonin containing TCP1 subunit 7): part of, IPI PMID:22133715; IDA PMID:23011926; TAS PMID:25467444; IDA PMID:30955883; 2 more
- CCT8 (chaperonin containing TCP1 subunit 8): part of, IPI PMID:22133715; IDA PMID:23011926; TAS PMID:25467444; IDA PMID:30955883; 2 more
- CCT6A (chaperonin containing TCP1 subunit 6A): part of, IPI PMID:22133715; IDA PMID:23011926; TAS PMID:25467444; IDA PMID:30955883; 1 more
- CCT4 (chaperonin containing TCP1 subunit 4): part of, IPI PMID:22133715; IDA PMID:23011926; TAS PMID:25467444; IDA PMID:30955883; 2 more
- CCT5 (chaperonin containing TCP1 subunit 5): part of, IPI PMID:22133715; IDA PMID:23011926; TAS PMID:25467444; IDA PMID:30955883; 2 more
- CCT2 (chaperonin containing TCP1 subunit 2): part of, IPI PMID:22133715; IDA PMID:23011926; IDA PMID:25467444; IDA PMID:30955883; 2 more
- CCT8L2 (chaperonin containing TCP1 subunit 8 like 2): part of, IBA
- TCP1 (t-complex 1): part of, IPI PMID:22133715; IDA PMID:23011926; IDA PMID:25467444; IDA PMID:30955883; 2 more
- CCT6B (chaperonin containing TCP1 subunit 6B): part of, IDA PMID:30955883; IBA; IEA
